Gene set: Cataracts ataxia short stature and mental retardation
Species: Homo sapiens
Database: Enrichr library Rare Diseases AutoRIF Gene Lists
Set type: genes associated with a disease
Resource: https://amp.pharm.mssm.edu/geneshot/

Genes (11):
CASK, CDKL5, COIL, CREBBP, CTDP1, EP300, FOXG1, MECP2, SIL1, SLC9A6, TCF4
